Organism: Caenorhabditis elegans
Source: WormBase anatomy annotations

Genes expressed here (1):
- lon-3 (Cuticle collagen lon-3): WBPaper00005272

Structure: hyp7
Postembryonic large hypodermal syncytium
Identifier: WBbt:0004640
Parent terms: is a hyp7 precursor cell
